Organism: Homo sapiens
Source: DisGeNET, all sources
Class: Disease or Syndrome

Score 0.3 or more (1):
RP1

Score 0.1 to 0.3 (18):
- FGFR2 (fibroblast growth factor receptor 2)
- GRIN2B (glutamate ionotropic receptor NMDA type subunit 2B)
- MT2A (metallothionein 2A)
- NGF (nerve growth factor)
- PDE6A (phosphodiesterase 6A)
- PDE6G (phosphodiesterase 6G)
- PDE6B (phosphodiesterase 6B)
- PTEN (phosphatase and tensin homolog)
- SLC6A6 (solute carrier family 6 member 6)
- CLRN1 (clarin 1)
- AIFM1 (apoptosis inducing factor mitochondria associated 1)
- KL (klotho)
- CWC27 (CWC27 spliceosome associated cyclophilin)
- CEP250 (centrosomal protein 250)
- AGTPBP1 (ATP/GTP binding carboxypeptidase 1)
- CFAP418 (cilia and flagella associated protein 418)
- CCDC66 (coiled-coil domain containing 66)
- CRB2 (crumbs cell polarity complex component 2)

Score below 0.1, mostly text-mined (13):
- DCX (doublecortin)
- IMPDH1 (inosine monophosphate dehydrogenase 1)
- MYO1D (myosin ID)
- PLAT (plasminogen activator, tissue type)
- PRPH2 (peripherin 2)
- RHO (rhodopsin)
- RPGR (retinitis pigmentosa GTPase regulator)
- SCN3A (sodium voltage-gated channel alpha subunit 3)
- TGFB1 (transforming growth factor beta 1)
- ARHGAP26 (Rho GTPase activating protein 26)
- PMPCA (peptidase, mitochondrial processing subunit alpha)
- PRPF31 (pre-mRNA processing factor 31)
- RP1L1 (RP1 like 1)

Disease: RETINITIS PIGMENTOSA 1
UMLS: C0220701
